Organism: Homo sapiens
Source: miEAA, GO Annotations indirect mature

microRNAs (70):
hsa-miR-6739-5p, hsa-miR-939-3p, hsa-miR-3187-5p, hsa-miR-4779, hsa-miR-16-5p, hsa-miR-6756-5p, hsa-miR-4253, hsa-miR-4728-5p, hsa-miR-6758-5p, hsa-miR-497-5p, hsa-miR-103a-3p, hsa-miR-6862-5p, hsa-miR-484, hsa-miR-6783-5p, hsa-miR-4286, hsa-miR-3689b-3p, hsa-miR-6780a-5p, hsa-miR-615-3p, hsa-miR-195-5p, hsa-miR-4726-5p, hsa-miR-3689c, hsa-miR-3153, hsa-miR-4697-3p, hsa-miR-15a-5p, hsa-miR-331-3p,
hsa-miR-6856-5p, hsa-miR-6779-5p, hsa-miR-6799-5p, hsa-miR-6721-5p, hsa-miR-6860, hsa-miR-4292, hsa-miR-328-5p, hsa-miR-6883-5p, hsa-miR-6885-5p, hsa-miR-24-3p, hsa-miR-612, hsa-miR-148b-3p, hsa-miR-149-3p, hsa-miR-5787, hsa-miR-30b-3p, hsa-miR-4738-5p, hsa-miR-8085, hsa-miR-6733-5p, hsa-miR-5189-5p, hsa-miR-4640-5p, hsa-miR-6508-3p, hsa-miR-520f-3p, hsa-miR-424-5p, hsa-miR-3689a-3p, hsa-miR-6797-3p,
hsa-miR-4505, hsa-miR-6089, hsa-miR-6766-5p, hsa-miR-140-3p, hsa-miR-148a-3p, hsa-miR-6805-5p, hsa-miR-6076, hsa-miR-15b-5p, hsa-miR-302c-3p, hsa-miR-152-3p, hsa-miR-6778-5p, hsa-miR-1233-5p, hsa-miR-6785-5p, hsa-miR-6731-5p, hsa-miR-7106-5p, hsa-miR-1273h-5p, hsa-miR-107, hsa-miR-6838-5p, hsa-miR-1285-3p, hsa-miR-6791-5p

microRNA set: dibasic protein processing (GO:0090472)
